# tRNA binding

Organism: Mus musculus
Source: miEAA, miRPathDB GO Molecular function mature

microRNAs (4):
- mmu-miR-1839-5p
- mmu-miR-196a-5p
- mmu-miR-196b-5p
- mmu-miR-331-5p
